Organism: Homo sapiens
Source: miEAA, NPInter mature

microRNAs (1):
- hsa-miR-183-3p

microRNA set: DTYMK
